# TNNI3K

Organism: Homo sapiens
Source: miEAA, NPInter precursor

microRNAs (3):
hsa-mir-32 hsa-mir-137 hsa-mir-222
